Organism: Homo sapiens
Source: TransmiR v3, ChIP-seq

Level 1: binding at a predicted promoter (675):
hsa-mir-23a, hsa-mir-181a-1, hsa-mir-422a, hsa-mir-3678, hsa-mir-4757, hsa-mir-5197, hsa-mir-4289, hsa-mir-181d, hsa-mir-548h-5, hsa-mir-137, hsa-mir-3681, hsa-mir-451a, hsa-mir-6887, hsa-mir-8063, hsa-mir-11399, hsa-mir-7159, hsa-mir-6784, hsa-mir-5582, hsa-mir-1827, hsa-mir-1282, hsa-mir-11181, hsa-mir-1245b, hsa-mir-320b-1, hsa-mir-6719, hsa-mir-539,
hsa-mir-4501, hsa-mir-3913-2, hsa-mir-1267, hsa-mir-5004, hsa-mir-6821, hsa-mir-4696, hsa-mir-8085, hsa-mir-5587, hsa-mir-1231, hsa-mir-1538, hsa-mir-1197, hsa-mir-6825, hsa-mir-4280, hsa-mir-548au, hsa-mir-572, hsa-mir-200a, hsa-mir-151a, hsa-mir-489, hsa-mir-4465, hsa-mir-3913-1, hsa-mir-6733, hsa-mir-4681, hsa-mir-145, hsa-mir-4260, hsa-mir-153-1,
hsa-mir-3202-2, hsa-mir-4310, hsa-mir-4659b, hsa-mir-3191, hsa-mir-6819, hsa-mir-4464, hsa-mir-30a, hsa-mir-4736, hsa-mir-6090, hsa-mir-11401, hsa-mir-4796, hsa-mir-320c-1, hsa-mir-3919, hsa-mir-4463, hsa-mir-7113, hsa-mir-4324, hsa-mir-1-2, hsa-mir-200b, hsa-mir-4418, hsa-mir-486-2, hsa-mir-4441, hsa-mir-9902-1, hsa-mir-4492, hsa-mir-141, hsa-mir-548ag-1,
hsa-mir-320b-2, hsa-mir-548ag-2, hsa-mir-606, hsa-mir-889, hsa-mir-4539, hsa-mir-4753, hsa-mir-12129, hsa-mir-139, hsa-mir-8070, hsa-mir-377, hsa-mir-8071-2, hsa-mir-3649, hsa-mir-589, hsa-mir-8079, hsa-mir-6863, hsa-mir-9898, hsa-mir-8089, hsa-mir-3180-1, hsa-mir-4285, hsa-mir-6798, hsa-mir-4443, hsa-mir-5680, hsa-mir-3665, hsa-mir-6076, hsa-mir-5685,
hsa-mir-1179, hsa-mir-3199-1, hsa-mir-2115, hsa-mir-3150b, hsa-mir-3124, hsa-mir-203b, hsa-mir-3193, hsa-mir-548aq, hsa-mir-4666b, hsa-mir-372, hsa-mir-10399, hsa-mir-921, hsa-mir-2467, hsa-mir-3666, hsa-mir-874, hsa-mir-6788, hsa-mir-766, hsa-mir-5583-1, hsa-mir-371b, hsa-mir-146b, hsa-mir-221, hsa-mir-194-2, hsa-mir-12135, hsa-mir-1843, hsa-mir-4425,
hsa-mir-7-2, hsa-mir-4772, hsa-mir-193b, hsa-mir-1185-2, hsa-mir-4508, hsa-mir-6074, hsa-mir-4697, hsa-mir-12128, hsa-mir-611, hsa-mir-4429, hsa-mir-6811, hsa-mir-1263, hsa-mir-5589, hsa-mir-642b, hsa-mir-4531, hsa-mir-3648-1, hsa-mir-4442, hsa-mir-6071, hsa-mir-106b, hsa-mir-1233-1, hsa-mir-10525, hsa-mir-6730, hsa-mir-16-2, hsa-mir-12133, hsa-mir-573,
hsa-mir-663a, hsa-mir-4667, hsa-mir-4650-1, hsa-mir-1302-2, hsa-mir-323a, hsa-mir-7854, hsa-mir-7151, hsa-mir-602, hsa-mir-548t, hsa-mir-132, hsa-mir-4801, hsa-mir-2117, hsa-let-7b, hsa-mir-3926-1, hsa-mir-4292, hsa-mir-1234, hsa-mir-3668, hsa-mir-124-2, hsa-mir-5692c-2, hsa-mir-6736, hsa-mir-12136, hsa-mir-4530, hsa-mir-6127, hsa-mir-296, hsa-mir-7152,
hsa-mir-3130-1, hsa-mir-6500, hsa-mir-1199, hsa-mir-4287, hsa-mir-3159, hsa-mir-1225, hsa-mir-5191, hsa-mir-770, hsa-mir-6770-2, hsa-mir-1469, hsa-mir-1249, hsa-mir-129-1, hsa-mir-6073, hsa-mir-3059, hsa-mir-6757, hsa-mir-3650, hsa-mir-208b, hsa-mir-5002, hsa-mir-644a, hsa-mir-3180-2, hsa-mir-5707, hsa-mir-670, hsa-mir-4269, hsa-mir-338, hsa-mir-4488,
hsa-mir-12130, hsa-mir-1208, hsa-mir-2392, hsa-mir-6504, hsa-mir-133a-1, hsa-mir-206, hsa-mir-5571, hsa-mir-1205, hsa-mir-548m, hsa-mir-548d-2, hsa-mir-6777, hsa-mir-7973-2, hsa-mir-483, hsa-mir-3657, hsa-mir-6724-1, hsa-mir-5189, hsa-mir-650, hsa-mir-24-1, hsa-mir-4692, hsa-mir-3606, hsa-mir-411, hsa-mir-4711, hsa-mir-4253, hsa-mir-548ay, hsa-mir-548h-4,
hsa-mir-4462, hsa-mir-4526, hsa-mir-3648-2, hsa-mir-4538, hsa-mir-3155b, hsa-mir-373, hsa-mir-4251, hsa-mir-3943, hsa-mir-12122, hsa-mir-3927, hsa-mir-4516, hsa-mir-3160-2, hsa-mir-330, hsa-mir-12117, hsa-mir-365a, hsa-mir-548z, hsa-mir-3200, hsa-mir-10397, hsa-mir-8075, hsa-mir-8054, hsa-mir-6886, hsa-mir-6826, hsa-mir-3686, hsa-mir-381, hsa-mir-1285-2,
hsa-mir-34a, hsa-mir-6720, hsa-mir-4678, hsa-mir-4299, hsa-let-7a-3, hsa-mir-4484, hsa-mir-3664, hsa-mir-548ao, hsa-mir-4794, hsa-mir-5693, hsa-mir-4632, hsa-mir-9986, hsa-mir-4759, hsa-mir-4455, hsa-mir-6870, hsa-mir-1202, hsa-mir-4758, hsa-mir-3085, hsa-mir-4421, hsa-mir-4522, hsa-mir-143, hsa-mir-6801, hsa-mir-3171, hsa-mir-10398, hsa-mir-4528,
hsa-mir-6089-1, hsa-mir-3117, hsa-mir-4746, hsa-mir-5787, hsa-mir-6796, hsa-mir-3199-2, hsa-mir-3180-5, hsa-mir-3610, hsa-mir-4763, hsa-mir-3619, hsa-mir-487b, hsa-mir-3622a, hsa-mir-4648, hsa-mir-6131, hsa-mir-10a, hsa-mir-8057, hsa-mir-12113, hsa-mir-9-3, hsa-mir-548w, hsa-mir-4708, hsa-mir-5703, hsa-mir-10396a, hsa-mir-8067, hsa-mir-6742, hsa-mir-219a-1,
hsa-mir-551a, hsa-mir-1302-8, hsa-mir-4665, hsa-mir-3907, hsa-mir-1913, hsa-mir-5681a, hsa-mir-1250, hsa-mir-548ax, hsa-mir-3675, hsa-mir-8059, hsa-mir-6077, hsa-mir-1271, hsa-mir-504, hsa-mir-4252, hsa-mir-22, hsa-mir-196b, hsa-mir-758, hsa-mir-12125, hsa-mir-3145, hsa-mir-378i, hsa-mir-548v, hsa-mir-653, hsa-mir-5684, hsa-mir-4302, hsa-mir-8084,
hsa-mir-10394, hsa-mir-5579, hsa-mir-1255a, hsa-mir-1302-10, hsa-mir-3972, hsa-mir-4270, hsa-mir-335, hsa-mir-5708, hsa-mir-6753, hsa-mir-34b, hsa-mir-548ad, hsa-mir-298, hsa-mir-4322, hsa-mir-4703, hsa-mir-4731, hsa-mir-4716, hsa-mir-3688-2, hsa-mir-1302-7, hsa-mir-192, hsa-mir-4720, hsa-mir-3679, hsa-mir-649, hsa-mir-6880, hsa-mir-3911, hsa-mir-369,
hsa-mir-4710, hsa-mir-144, hsa-mir-5087, hsa-mir-4282, hsa-mir-492, hsa-mir-548n, hsa-mir-379, hsa-mir-2355, hsa-mir-375, hsa-mir-212, hsa-mir-9902-2, hsa-mir-1203, hsa-mir-4497, hsa-mir-3978, hsa-mir-151b, hsa-mir-4319, hsa-mir-1269b, hsa-mir-4276, hsa-mir-27b, hsa-mir-129-2, hsa-mir-4705, hsa-mir-1246, hsa-mir-655, hsa-mir-12114, hsa-mir-5088,
hsa-mir-9903, hsa-mir-3184, hsa-mir-4496, hsa-mir-575, hsa-mir-9500, hsa-mir-4297, hsa-mir-185, hsa-mir-563, hsa-mir-6754, hsa-mir-5590, hsa-mir-4691, hsa-mir-4440, hsa-mir-657, hsa-mir-2682, hsa-mir-4509-3, hsa-mir-202, hsa-mir-7106, hsa-mir-6715a, hsa-mir-8058, hsa-mir-6080, hsa-mir-7156, hsa-mir-3176, hsa-mir-6889, hsa-mir-12127, hsa-mir-5196,
hsa-mir-661, hsa-mir-1193, hsa-mir-3714, hsa-mir-3190, hsa-mir-3934, hsa-mir-3921, hsa-mir-299, hsa-mir-548h-2, hsa-mir-12121, hsa-mir-3182, hsa-mir-4674, hsa-mir-3180-3, hsa-mir-3670-1, hsa-mir-1279, hsa-mir-551b, hsa-mir-1302-3, hsa-mir-24-2, hsa-mir-1181, hsa-mir-6511a-2, hsa-mir-1277, hsa-mir-1272, hsa-mir-4704, hsa-mir-125b-1, hsa-mir-1471, hsa-mir-1206,
hsa-mir-211, hsa-mir-329-1, hsa-mir-3609, hsa-mir-181b-1, hsa-mir-7515, hsa-mir-4752, hsa-mir-4729, hsa-mir-6510, hsa-mir-200c, hsa-mir-429, hsa-mir-197, hsa-mir-3622b, hsa-mir-9718, hsa-mir-8055, hsa-mir-4420, hsa-mir-371a, hsa-mir-34c, hsa-mir-1207, hsa-mir-7852, hsa-mir-4266, hsa-mir-1185-1, hsa-mir-5700, hsa-mir-7855, hsa-mir-613, hsa-mir-4507,
hsa-mir-4301, hsa-mir-1972-2, hsa-mir-548f-3, hsa-mir-5704, hsa-mir-6724-4, hsa-mir-3661, hsa-mir-3928, hsa-mir-3198-2, hsa-mir-1302-9, hsa-mir-12119, hsa-mir-7851, hsa-mir-10393, hsa-mir-4487, hsa-mir-544a, hsa-mir-6764, hsa-mir-1260b, hsa-mir-8066, hsa-mir-3197, hsa-mir-708, hsa-mir-383, hsa-mir-320e, hsa-mir-7973-1, hsa-mir-378d-1, hsa-mir-4444-1, hsa-mir-4284,
hsa-mir-3194, hsa-mir-410, hsa-mir-33b, hsa-mir-4739, hsa-mir-12115, hsa-mir-4747, hsa-mir-4661, hsa-mir-718, hsa-mir-6842, hsa-mir-548k, hsa-mir-1289-1, hsa-mir-466, hsa-mir-652, hsa-mir-632, hsa-mir-607, hsa-mir-3660, hsa-mir-10401, hsa-mir-3944, hsa-mir-3976, hsa-mir-219a-2, hsa-mir-3920, hsa-mir-603, hsa-mir-7846, hsa-mir-25, hsa-mir-8073,
hsa-mir-5186, hsa-mir-10396b, hsa-mir-6799, hsa-mir-4291, hsa-mir-6731, hsa-mir-3688-1, hsa-mir-1305, hsa-mir-4788, hsa-mir-3663, hsa-mir-3975, hsa-mir-936, hsa-mir-6721, hsa-mir-505, hsa-mir-5698, hsa-mir-6499, hsa-mir-9899, hsa-mir-1288, hsa-mir-8074, hsa-mir-4645, hsa-mir-4649, hsa-mir-3945, hsa-mir-3166, hsa-mir-541, hsa-mir-4437, hsa-mir-198,
hsa-mir-329-2, hsa-mir-564, hsa-mir-11400, hsa-mir-5691, hsa-mir-26b, hsa-mir-23b, hsa-mir-4478, hsa-mir-646, hsa-mir-6809, hsa-mir-7978, hsa-mir-4460, hsa-mir-12124, hsa-mir-548q, hsa-mir-548e, hsa-mir-6883, hsa-mir-4767, hsa-mir-6782, hsa-mir-4787, hsa-mir-3179-3, hsa-mir-1972-1, hsa-mir-5190, hsa-mir-7157, hsa-mir-3925, hsa-mir-3141, hsa-mir-4317,
hsa-mir-6511a-3, hsa-mir-380, hsa-mir-7849, hsa-mir-4640, hsa-mir-7-3, hsa-mir-196a-1, hsa-mir-409, hsa-mir-3908, hsa-mir-4735, hsa-mir-7976, hsa-mir-204, hsa-mir-12118, hsa-mir-4514, hsa-mir-124-3, hsa-mir-30c-2, hsa-mir-1245a, hsa-mir-7845, hsa-mir-4472-2, hsa-mir-5188, hsa-mir-4634, hsa-mir-4655, hsa-mir-4730, hsa-mir-4660, hsa-mir-513a-2, hsa-mir-8087,
hsa-mir-634, hsa-mir-3529, hsa-mir-3188, hsa-mir-9851, hsa-mir-3180-4, hsa-mir-6859-2, hsa-mir-4298, hsa-mir-1470, hsa-mir-3941, hsa-mir-587, hsa-mir-656, hsa-mir-4737, hsa-mir-5092, hsa-mir-4290, hsa-mir-6795, hsa-mir-1229, hsa-mir-6716, hsa-mir-12126, hsa-mir-8065, hsa-mir-181c, hsa-mir-149, hsa-mir-5093, hsa-mir-6083, hsa-mir-6787, hsa-mir-6737,
hsa-mir-12132, hsa-mir-6791, hsa-mir-150, hsa-mir-495, hsa-mir-8078, hsa-mir-222, hsa-mir-6815, hsa-mir-6724-2, hsa-mir-4256, hsa-mir-26a-1, hsa-mir-4732, hsa-mir-4802, hsa-mir-361, hsa-mir-759, hsa-mir-15b, hsa-mir-6724-3, hsa-mir-297, hsa-mir-6717, hsa-mir-3135a, hsa-mir-10392, hsa-mir-4254, hsa-mir-4719, hsa-mir-548ap, hsa-mir-494, hsa-mir-7112,
hsa-mir-5696, hsa-mir-4471, hsa-mir-543, hsa-mir-2681, hsa-mir-412, hsa-mir-3158-2, hsa-mir-4780, hsa-mir-6529, hsa-mir-4666a, hsa-mir-6785, hsa-mir-93, hsa-mir-3143, hsa-mir-1184-1, hsa-mir-4669, hsa-mir-3148, hsa-mir-561, hsa-mir-4303, hsa-mir-6072, hsa-mir-605, hsa-mir-4505, hsa-mir-4481, hsa-mir-6763, hsa-mir-7155, hsa-mir-4509-1, hsa-mir-568,
hsa-mir-302e, hsa-mir-4486, hsa-mir-3151, hsa-mir-4513, hsa-mir-6081, hsa-mir-3926-2, hsa-mir-3178, hsa-mir-6773, hsa-mir-133b, hsa-mir-3179-2, hsa-mir-32, hsa-mir-142, hsa-mir-378h, hsa-mir-10526, hsa-mir-4537, hsa-mir-5705, hsa-mir-6823, hsa-mir-9-1, hsa-mir-1301, hsa-mir-3914-1, hsa-mir-6745, hsa-mir-6129, hsa-mir-27a, hsa-mir-1284, hsa-mir-548o

Level 2: binding at a promoter supported by high-throughput data (699):
hsa-mir-2116, hsa-mir-6740, hsa-mir-191, hsa-mir-6800, hsa-mir-600, hsa-mir-1908, hsa-mir-604, hsa-mir-6847, hsa-mir-5690, hsa-mir-7703, hsa-mir-147b, hsa-mir-4700, hsa-mir-5689, hsa-mir-1273d, hsa-mir-21, hsa-mir-6752, hsa-mir-4457, hsa-mir-6728, hsa-mir-1287, hsa-mir-1248, hsa-mir-6084, hsa-mir-15a, hsa-mir-3140, hsa-mir-3615, hsa-mir-4653,
hsa-mir-3973, hsa-mir-554, hsa-mir-548h-3, hsa-mir-6781, hsa-mir-6768, hsa-mir-548as, hsa-mir-7111, hsa-mir-566, hsa-mir-1227, hsa-mir-628, hsa-mir-365b, hsa-mir-3153, hsa-mir-1302-5, hsa-mir-4745, hsa-mir-6835, hsa-mir-126, hsa-mir-1278, hsa-mir-6814, hsa-mir-7-1, hsa-mir-4525, hsa-mir-6856, hsa-mir-3616, hsa-mir-4540, hsa-mir-6881, hsa-mir-8061,
hsa-mir-199a-2, hsa-mir-4467, hsa-mir-5009, hsa-mir-876, hsa-mir-19a, hsa-mir-8086, hsa-mir-3183, hsa-mir-6503, hsa-mir-450a-1, hsa-mir-4470, hsa-mir-3654, hsa-mir-1273f, hsa-mir-3613, hsa-mir-6860, hsa-mir-5585, hsa-mir-155, hsa-mir-1238, hsa-mir-6894, hsa-mir-4677, hsa-mir-424, hsa-mir-378e, hsa-mir-3115, hsa-mir-937, hsa-mir-486-1, hsa-mir-4784,
hsa-let-7e, hsa-mir-3684, hsa-mir-1290, hsa-mir-941-2, hsa-mir-5095, hsa-mir-7853, hsa-mir-553, hsa-let-7c, hsa-mir-5194, hsa-mir-4782, hsa-mir-4762, hsa-mir-4685, hsa-mir-6865, hsa-mir-3122, hsa-mir-643, hsa-mir-4721, hsa-mir-92a-1, hsa-mir-3064, hsa-mir-378d-2, hsa-mir-550a-2, hsa-mir-4424, hsa-mir-301b, hsa-mir-3940, hsa-mir-6830, hsa-mir-340,
hsa-mir-887, hsa-mir-4749, hsa-mir-4633, hsa-mir-548o-2, hsa-mir-6866, hsa-mir-4635, hsa-mir-571, hsa-mir-6751, hsa-mir-3618, hsa-mir-3137, hsa-mir-6748, hsa-mir-6871, hsa-mir-548ac, hsa-mir-3912, hsa-mir-3690-1, hsa-mir-3139, hsa-mir-4435-2, hsa-mir-450b, hsa-mir-614, hsa-mir-6759, hsa-mir-6877, hsa-mir-626, hsa-mir-6792, hsa-mir-627, hsa-mir-1307,
hsa-mir-4744, hsa-mir-6734, hsa-mir-214, hsa-mir-6133, hsa-mir-3939, hsa-mir-3605, hsa-mir-3651, hsa-mir-101-1, hsa-mir-17, hsa-mir-3155a, hsa-mir-7150, hsa-mir-6509, hsa-mir-1281, hsa-mir-3655, hsa-mir-548a-3, hsa-mir-3658, hsa-mir-2909, hsa-let-7a-2, hsa-mir-6895, hsa-mir-4450, hsa-mir-5682, hsa-mir-873, hsa-mir-590, hsa-mir-555, hsa-mir-135b,
hsa-mir-4795, hsa-mir-3174, hsa-mir-2861, hsa-mir-4438, hsa-mir-95, hsa-mir-449b, hsa-mir-8064, hsa-mir-1237, hsa-mir-567, hsa-mir-7706, hsa-mir-4713, hsa-mir-6772, hsa-mir-4738, hsa-mir-637, hsa-mir-4427, hsa-mir-6723, hsa-mir-4688, hsa-mir-1224, hsa-mir-4476, hsa-mir-6855, hsa-mir-3936, hsa-mir-548j, hsa-mir-6729, hsa-mir-5702, hsa-mir-3680-1,
hsa-mir-130a, hsa-mir-140, hsa-mir-761, hsa-mir-503, hsa-mir-3121, hsa-mir-26a-2, hsa-mir-128-2, hsa-let-7i, hsa-mir-4512, hsa-mir-3179-4, hsa-mir-6840, hsa-mir-4458, hsa-mir-3158-1, hsa-mir-1273c, hsa-mir-4690, hsa-mir-595, hsa-mir-4447, hsa-mir-6735, hsa-mir-8082, hsa-mir-4706, hsa-mir-559, hsa-mir-6502, hsa-mir-6124, hsa-mir-3133, hsa-mir-548s,
hsa-mir-138-1, hsa-mir-4676, hsa-mir-636, hsa-mir-3189, hsa-mir-190a, hsa-mir-135a-2, hsa-mir-302d, hsa-mir-6839, hsa-mir-4727, hsa-mir-4723, hsa-mir-6079, hsa-mir-4741, hsa-mir-6718, hsa-mir-302c, hsa-mir-6817, hsa-mir-5193, hsa-mir-4315-1, hsa-mir-4469, hsa-mir-4793, hsa-mir-3198-1, hsa-mir-5692b, hsa-mir-181b-2, hsa-mir-4765, hsa-mir-4422, hsa-mir-6775,
hsa-mir-6511b-2, hsa-mir-6853, hsa-mir-301a, hsa-mir-4503, hsa-mir-6833, hsa-mir-3652, hsa-mir-2110, hsa-mir-454, hsa-mir-548aa-2, hsa-mir-6746, hsa-mir-4448, hsa-mir-550a-3, hsa-mir-6848, hsa-mir-3659, hsa-mir-877, hsa-mir-7850, hsa-mir-6831, hsa-mir-586, hsa-mir-4722, hsa-mir-1914, hsa-mir-4515, hsa-mir-4534, hsa-mir-6769b, hsa-mir-4687, hsa-mir-320a,
hsa-mir-4307, hsa-mir-3909, hsa-mir-1322, hsa-mir-99b, hsa-mir-4774, hsa-mir-4518, hsa-mir-6836, hsa-mir-940, hsa-mir-548c, hsa-mir-760, hsa-mir-625, hsa-mir-4315-2, hsa-mir-6770-1, hsa-mir-1183, hsa-mir-6789, hsa-mir-6766, hsa-mir-29c, hsa-mir-4500, hsa-mir-3960, hsa-mir-941-4, hsa-mir-6893, hsa-mir-4453, hsa-mir-7844, hsa-mir-107, hsa-mir-711,
hsa-mir-193a, hsa-mir-548ah, hsa-mir-4663, hsa-mir-6812, hsa-mir-1180, hsa-mir-1286, hsa-mir-6755, hsa-mir-3164, hsa-mir-4797, hsa-mir-6824, hsa-mir-4651, hsa-mir-5089, hsa-mir-7109, hsa-let-7d, hsa-mir-3914-2, hsa-mir-187, hsa-mir-6844, hsa-mir-5697, hsa-mir-3671, hsa-mir-5010, hsa-mir-125a, hsa-mir-6864, hsa-mir-1306, hsa-mir-6508, hsa-mir-5047,
hsa-mir-4647, hsa-mir-5586, hsa-mir-4306, hsa-mir-6868, hsa-mir-7705, hsa-mir-618, hsa-mir-302b, hsa-mir-620, hsa-mir-4639, hsa-mir-4451, hsa-mir-6758, hsa-mir-3177, hsa-mir-548aw, hsa-mir-6838, hsa-mir-5192, hsa-mir-4725, hsa-mir-6862-2, hsa-mir-6747, hsa-mir-6816, hsa-mir-19b-1, hsa-mir-6802, hsa-mir-3146, hsa-mir-4761, hsa-mir-1273g, hsa-mir-6810,
hsa-mir-4506, hsa-mir-4799, hsa-mir-629, hsa-mir-4659a, hsa-mir-574, hsa-mir-6820, hsa-mir-6827, hsa-mir-6859-3, hsa-mir-630, hsa-mir-16-1, hsa-mir-4642, hsa-mir-4449, hsa-mir-28, hsa-mir-30e, hsa-mir-6739, hsa-mir-1537, hsa-mir-4999, hsa-mir-1200, hsa-mir-664a, hsa-mir-3162, hsa-mir-5581, hsa-mir-6075, hsa-mir-6822, hsa-mir-218-1, hsa-mir-4680,
hsa-mir-29b-2, hsa-mir-3614, hsa-mir-3130-2, hsa-mir-4480, hsa-mir-6770-3, hsa-mir-153-2, hsa-mir-582, hsa-mir-4519, hsa-mir-762, hsa-mir-4461, hsa-mir-548l, hsa-mir-484, hsa-mir-3607, hsa-mir-579, hsa-mir-3142, hsa-mir-5091, hsa-mir-635, hsa-mir-6506, hsa-mir-4644, hsa-mir-3154, hsa-mir-4733, hsa-mir-548al, hsa-mir-584, hsa-mir-1254-1, hsa-mir-3922,
hsa-mir-593, hsa-mir-558, hsa-mir-8077, hsa-mir-3161, hsa-mir-195, hsa-mir-6514, hsa-mir-1268b, hsa-mir-5000, hsa-mir-6888, hsa-mir-4511, hsa-mir-5001, hsa-mir-6879, hsa-mir-3163, hsa-mir-621, hsa-mir-7110, hsa-mir-4786, hsa-mir-5003, hsa-mir-3127, hsa-mir-3662, hsa-mir-18a, hsa-mir-3915, hsa-mir-450a-2, hsa-mir-20a, hsa-mir-6778, hsa-mir-548at,
hsa-mir-1266, hsa-mir-6869, hsa-mir-7856, hsa-mir-4707, hsa-mir-1825, hsa-mir-1243, hsa-mir-4636, hsa-mir-1303, hsa-mir-3910-2, hsa-mir-5008, hsa-mir-4657, hsa-mir-4436b-1, hsa-mir-4258, hsa-mir-199b, hsa-mir-6862-1, hsa-mir-6845, hsa-mir-671, hsa-mir-4257, hsa-mir-3125, hsa-mir-4498, hsa-mir-6885, hsa-mir-550a-1, hsa-mir-103a-1, hsa-mir-4499, hsa-mir-548am,
hsa-mir-326, hsa-mir-548u, hsa-mir-647, hsa-mir-585, hsa-mir-1256, hsa-mir-4323, hsa-mir-5706, hsa-mir-922, hsa-mir-941-1, hsa-mir-367, hsa-mir-1915, hsa-mir-3196, hsa-mir-4641, hsa-mir-339, hsa-mir-3165, hsa-mir-4304, hsa-mir-3120, hsa-mir-92b, hsa-mir-933, hsa-mir-3136, hsa-mir-1204, hsa-mir-6738, hsa-mir-6818, hsa-mir-6861, hsa-mir-7848,
hsa-mir-30c-1, hsa-mir-7107, hsa-mir-215, hsa-mir-3677, hsa-mir-639, hsa-mir-609, hsa-mir-6806, hsa-mir-423, hsa-mir-1226, hsa-mir-6872, hsa-mir-578, hsa-mir-3138, hsa-mir-548f-1, hsa-mir-4671, hsa-mir-3134, hsa-mir-4755, hsa-mir-203a, hsa-mir-6512, hsa-mir-7160, hsa-mir-4452, hsa-mir-544b, hsa-mir-3132, hsa-mir-624, hsa-mir-615, hsa-mir-1292,
hsa-mir-941-5, hsa-mir-6846, hsa-mir-6749, hsa-mir-576, hsa-mir-1276, hsa-mir-580, hsa-mir-5090, hsa-mir-218-2, hsa-mir-4296, hsa-mir-548bb, hsa-mir-1976, hsa-mir-8485, hsa-mir-6776, hsa-mir-6876, hsa-mir-938, hsa-mir-4673, hsa-mir-5006, hsa-mir-4259, hsa-mir-6511a-1, hsa-mir-199a-1, hsa-mir-6807, hsa-mir-7974, hsa-mir-6892, hsa-mir-6891, hsa-mir-548f-5,
hsa-mir-591, hsa-mir-6813, hsa-mir-3170, hsa-mir-3175, hsa-mir-1302-4, hsa-mir-542, hsa-mir-6852, hsa-mir-425, hsa-mir-4646, hsa-mir-4459, hsa-mir-623, hsa-mir-4777, hsa-mir-4803, hsa-mir-612, hsa-mir-125b-2, hsa-let-7a-1, hsa-mir-342, hsa-mir-5572, hsa-mir-588, hsa-mir-5096, hsa-mir-302a, hsa-mir-6804, hsa-mir-216b, hsa-mir-6874, hsa-mir-641,
hsa-mir-3129, hsa-mir-5588, hsa-mir-4701, hsa-mir-3916, hsa-mir-5094, hsa-mir-33a, hsa-mir-3917, hsa-mir-1251, hsa-mir-181a-2, hsa-mir-30d, hsa-mir-2276, hsa-mir-6132, hsa-mir-548f-2, hsa-mir-569, hsa-mir-6771, hsa-mir-6797, hsa-mir-648, hsa-mir-4751, hsa-mir-4504, hsa-mir-744, hsa-mir-3202-1, hsa-mir-3620, hsa-mir-4771-2, hsa-mir-99a, hsa-mir-6760,
hsa-mir-6794, hsa-mir-6882, hsa-mir-1253, hsa-mir-3173, hsa-mir-3611, hsa-mir-4434, hsa-mir-1244-1, hsa-mir-455, hsa-mir-1285-1, hsa-mir-3929, hsa-mir-548ar, hsa-mir-4709, hsa-mir-638, hsa-mir-7161, hsa-mir-4439, hsa-mir-6875, hsa-mir-4326, hsa-mir-6761, hsa-mir-3157, hsa-mir-491, hsa-mir-3116-1, hsa-mir-6859-1, hsa-mir-556, hsa-mir-4748, hsa-mir-3160-1,
hsa-mir-6803, hsa-mir-4523, hsa-mir-2277, hsa-mir-6843, hsa-mir-3692, hsa-mir-5687, hsa-mir-3653, hsa-mir-4664, hsa-mir-5688, hsa-mir-6767, hsa-mir-3680-2, hsa-mir-4295, hsa-mir-378g, hsa-mir-6070, hsa-mir-183, hsa-mir-6125, hsa-mir-7114, hsa-mir-449a, hsa-mir-6849, hsa-mir-449c, hsa-mir-4658, hsa-mir-581, hsa-mir-4800, hsa-mir-6769a, hsa-mir-6762,
hsa-mir-499a, hsa-mir-5187, hsa-mir-1302-11, hsa-mir-6505, hsa-mir-1293, hsa-mir-1304, hsa-mir-8072, hsa-mir-4769, hsa-mir-4654, hsa-mir-6780a, hsa-mir-6878, hsa-mir-4308, hsa-mir-601, hsa-mir-1539, hsa-mir-96, hsa-mir-103a-2, hsa-mir-6786, hsa-mir-1343, hsa-let-7g, hsa-mir-1236, hsa-mir-100, hsa-mir-101-2, hsa-mir-497, hsa-mir-6793, hsa-mir-4485,
hsa-mir-2278, hsa-mir-182, hsa-mir-583, hsa-mir-4804, hsa-mir-4489, hsa-mir-6832, hsa-mir-548d-1, hsa-mir-210, hsa-mir-4668, hsa-mir-1296, hsa-mir-3179-1, hsa-mir-5584, hsa-mir-4779, hsa-mir-4789, hsa-mir-6741, hsa-mir-4670, hsa-mir-3181, hsa-mir-4756, hsa-mir-4695, hsa-mir-6780b, hsa-mir-128-1, hsa-mir-30b, hsa-mir-4773-1, hsa-mir-4728, hsa-mir-4775,
hsa-mir-346, hsa-mir-548b, hsa-mir-943, hsa-mir-194-1, hsa-mir-6732, hsa-mir-1182, hsa-mir-640, hsa-mir-6516, hsa-mir-4724, hsa-mir-5591, hsa-mir-7847, hsa-mir-146a, hsa-mir-4293, hsa-mir-9-2, hsa-mir-4517, hsa-mir-597, hsa-mir-130b, hsa-mir-1178, hsa-mir-6750, hsa-mir-3942, hsa-mir-6790, hsa-mir-619, hsa-mir-6513, hsa-mir-3128, hsa-mir-3119-2,
hsa-mir-148b, hsa-mir-4445, hsa-mir-4263, hsa-mir-4785, hsa-mir-4637, hsa-mir-4435-1, hsa-mir-3938, hsa-mir-1294, hsa-mir-4764, hsa-mir-617, hsa-mir-939, hsa-mir-223, hsa-mir-6829, hsa-mir-1255b-2, hsa-mir-6511b-1, hsa-mir-4672, hsa-mir-3150a, hsa-mir-1291, hsa-mir-4482, hsa-mir-5695, hsa-mir-941-3, hsa-let-7f-1, hsa-mir-765, hsa-mir-4479

Transcription factor: SMARCA4 (SWI/SNF related BAF chromatin remodeling complex subunit ATPase 4)
